Organism: Homo sapiens
Source: Enrichr library DSigDB
Set type: genes related to a drug: targets, kinase assay hits, perturbation signatures and literature links
Resource: http://tanlab.ucdenver.edu/DSigDB/DSigDBv1.0/

Genes (46):
- BCL2L2 (BCL2 like 2)
- NFE2L2 (NFE2 like bZIP transcription factor 2)
- EGF (epidermal growth factor)
- RPS6KB1 (ribosomal protein S6 kinase B1)
- NR3C1 (nuclear receptor subfamily 3 group C member 1)
- NOX4 (NADPH oxidase 4)
- RPS6 (ribosomal protein S6)
- JAK2 (Janus kinase 2)
- NR1I2 (nuclear receptor subfamily 1 group I member 2)
- SRC (SRC proto-oncogene, non-receptor tyrosine kinase)
- MAPK3 (mitogen-activated protein kinase 3)
- SLK (STE20 like kinase)
- CHFR (checkpoint with forkhead and ring finger domains)
- BCL2 (BCL2 apoptosis regulator)
- RAD50 (RAD50 double strand break repair protein)
- MET (MET proto-oncogene, receptor tyrosine kinase)
- PML (PML nuclear body scaffold)
- ACACA (acetyl-CoA carboxylase alpha)
- BRCA1 (BRCA1 DNA repair associated)
- BECN1 (beclin 1)
- EGFR (epidermal growth factor receptor)
- RAD51 (RAD51 recombinase)
- MAPK1 (mitogen-activated protein kinase 1)
- KRAS (KRas proto-oncogene, GTPase)
- YES1 (YES proto-oncogene 1, Src family tyrosine kinase)
- AREG (amphiregulin)
- AXL (AXL receptor tyrosine kinase)
- GAK (cyclin G associated kinase)
- PTPN9 (protein tyrosine phosphatase non-receptor type 9)
- CLK4 (CDC like kinase 4)
- ATG7 (autophagy related 7)
- AHR (aryl hydrocarbon receptor)
- CYP19A1 (cytochrome P450 family 19 subfamily A member 1)
- ATG5 (autophagy related 5)
- STAT3 (signal transducer and activator of transcription 3)
- TGFA (transforming growth factor alpha)
- TDP1 (tyrosyl-DNA phosphodiesterase 1)
- CDH1 (cadherin 1)
- CYP3A4 (cytochrome P450 family 3 subfamily A member 4)
- TGFB1 (transforming growth factor beta 1)
- HBEGF (heparin binding EGF like growth factor)
- MTOR (mechanistic target of rapamycin kinase)
- CCND1 (cyclin D1)
- KCNH2 (potassium voltage-gated channel subfamily H member 2)
- DDIT3 (DNA damage inducible transcript 3)
- AR (androgen receptor)

Gene set: Erlotinib CTD 00003738
